# Perrault syndrome 3

Organism: Homo sapiens
Source: GenCC gene-disease validity submissions

Genes (1):
- CLPP (caseinolytic mitochondrial matrix peptidase proteolytic subunit): definitive (autosomal recessive, ClinGen) PMID:23541340 PMID:23851121; strong (autosomal recessive, Labcorp Genetics (formerly Invitae)) PMID:23541340 PMID:25956234; strong (autosomal recessive, G2P) PMID:23541340

Identifier: MONDO:0013588
